HP_DEVIATION_OF_THE_5TH_TOE
Homo sapiens, MSigDB 2026.2.Hs, Human Phenotype Ontology

Deviation of the 5th toe

Exact source: HP:0010344

Members (21):
- ALG3 (ALG3 alpha-1,3- mannosyltransferase)
- CHSY1 (chondroitin sulfate synthase 1)
- CKAP2L (cytoskeleton associated protein 2L)
- DLEC1 (DLEC1 cilia and flagella associated protein)
- ERBB2 (erb-b2 receptor tyrosine kinase 2)
- FAAP100 (FA core complex associated protein 100)
- FAM177A1 (family with sequence similarity 177 member A1)
- FRA10AC1 (FRA10A associated CGG repeat 1)
- HEPHL1 (hephaestin like 1)
- HOXA13 (homeobox A13)
- KCNJ2 (potassium inwardly rectifying channel subfamily J member 2)
- KCNJ5 (potassium inwardly rectifying channel subfamily J member 5)
- PIGH (phosphatidylinositol glycan anchor biosynthesis class H)
- PPP1R15B (protein phosphatase 1 regulatory subunit 15B)
- RAB3GAP2 (RAB3 GTPase activating non-catalytic protein subunit 2)
- RNF6 (ring finger protein 6)
- RPL17 (ribosomal protein L17)
- SALL1 (spalt like transcription factor 1)
- TGFBR2 (transforming growth factor beta receptor 2)
- TRMT10A (tRNA methyltransferase 10A)
- WWOX (WW domain containing oxidoreductase)
